ACXB
Drosophila melanogaster, FlyEnrichr library KEGG 2019

Set type: genes taking part in a curated pathway

Genes (31):
Adk1 CG18128 Gart CG32301 NTPase Gyc88E CG32305 CG5276 AOX3 Prat DhpD NT5E-2 CG6106 CG8891 Paics CG30103 CG31793 Adk2 Pfas Adsl AOX4 AOX2 Pgm2a Ac78C RnrS
AOX1 Nt5b Aprt Adk3 Gyc76C Ac13E
